# chaperone-mediated autophagy translocation complex disassembly

Organism: Rattus norvegicus
Source: Gene Ontology annotations
Aspect: biological process
Evidence codes: IDA direct assay

The disaggregation of a chaperone-mediated autophagy translocation complex into its constituent components.

Genes annotated directly (1):
- Hspa8 (heat shock protein family A (Hsp70) member 8): involved in, IDA PMID:18644871

Identifier: GO:1904764
Synonyms: CMA translocation complex disassembly
Parent terms: is a protein-containing complex disassembly
